microRNA set: negative regulation of execution phase of apoptosis
Species: Homo sapiens
Database: miEAA, miRPathDB GO Biological process mature

microRNAs (3):
- hsa-miR-133a-3p
- hsa-miR-34a-5p
- hsa-miR-7846-3p
